immunodeficiency 12
Danio rerio, Alliance of Genome Resources disease annotations

A combined immunodeficiency characterized by decreased titers of specific antibodies and impaired T cells proliferative responses to mitogens that has material basis in homozygous or compound heterozygous mutation in the MALT1 gene on chromosome 18q21.32.

Identifier: DOID:0111988
Synonyms: combined immunodeficiency due to MALT1 deficiency; IMD12
Parent terms: is a autosomal recessive disease; is a combined immunodeficiency
Evidence codes: IEA electronic annotation

Associated genes (1):
- malt1 (MALT paracaspase 1): implicated via orthology, IEA based on MALT1 (Hsa)
